RHOXF2 (Rhox homeobox family member 2)
Homo sapiens, ChEA3 tissue library, lung

Content: genes co-expressed with the factor in samples of this tissue

Co-expressed genes (300):
GAGE2E, MAGEA5P, GAGE12J, H2AB3, H2AB2, NKX2-6, CTD-2085J24.5, TDRD12, RFLNA, SALL3, PASD1, RP11-424C20.2, UBE2SP1, CTC-360G5.8, HMGN2P6, ELOBP2, MAGEA4, HNRNPUP1, BARHL2, SMG9, JADE2, RHOXF2B, HMGN2P3, CTAG1B, MED15P4,
PKN3, HNRNPA1P13, PHC1P1, LDHAL6FP, HNRNPUL1, AK4P3, CDC20P1, NOC2LP1, FOXD1, CTAG1A, CTD-2269E23.2, HNRNPA1L3, DRAP1, VGF, RP13-1032I1.10, TOMM40, PRDM13, ANP32CP, PAF1, GRAMD4P8, RP11-1012A1.7, AXL, SOHLH2, RP3-437C15.1, RP11-261B23.1,
RP11-433A19.2, WDR62, SUPT5H, RP11-805F19.4, NKX2-4, MGAT2P1, MDC1, NKX3-2, TXNRD3, GAGE10, HOXC6, RP11-49E18.1, FOSL1, CSAG1, MCM7, GAGE2A, ERCC2, AC016831.6, LMNB2, DMWD, HOXC8, HSP90AB2P, COX6A1P2, FBL, NRG2,
ODF2, ZC3H18, CTD-2054N24.1, EEF2, TCOF1, AC254952.1, MAPKAP1, SART1, PSMD8, SYCE1, POLR1G, KMT2B, GS1-600G8.4, RP11-419C19.3, EEF1GP1, DHX16, FOXM1, RP11-411B10.5, HNRNPABP1, PWP2, NBPF6, RGS9BP, TAF6, RP11-566K19.5, GAGE12F,
GAGE12G, MAGEA12, PHF19, SAMD4B, CHAF1A, AC104131.1, FGD1, LIN28B, SRCAP, GAGE1, ERF, GS1-184P14.2, MKI67P1, IL31RA, PAK4, LHX2, YBX2, RP11-261C10.8, SRGAP2D, CIZ1, AMDHD1, PHC1, POM121, ATP5MF-PTCD1, RASGEF1C,
NSD2, CTB-50L17.10, MARCHF4, NAP1L1P1, MYH15, FTLP12, RBM42, TRAF3, ANP32B, KIRREL2, LETM1, PPP1R14BP3, SMPD4, HOXB4, CSAG3, AD000091.3, NCAPD2, PCDHGA3, PHKA1P1, NXF2B, POM121C, SLC10A4, MAGEA2, KIAA1549L, NF1P8,
MAGEA6, GSK3A, TACC3, C8orf58, ELFN1, CSAG2, SNRPGP2, DPF1, SH2D5, XRCC1, CCDC97, IMPDH1P6, AC002310.11, GNRHR2P1, XRCC3, RP11-834C11.12, CCDC74A, SGTA, CTC-273B12.7, ERCC1, CD2BP2, MICB, CIC, RNF40, UHRF1,
CT45A7, CDCA4, RP11-530A18.1, DSCR4, HNRNPA1P38, C19orf47, FAM231B, DCAF4, MAEA, SMARCAL1, MRPL50P2, HOXA7, DHX38, RP11-419C19.1, NUP188, TEX22, GNL1, MYPN, KIF4A, KIF18B, PPP1R37, TARBP2, CSAG4, EBNA1BP2, REXO1,
DASS-23B5.2, GGN, HCFC1, ESPL1, CAPNS1, GTF2F1, RP11-3J10.7, FAM9C, PDAP1, TPTE, SLC27A6, RP11-101E3.5, GLDC, CKS1BP3, RPL13AP5, TP53, HIRA, AC012512.1, ABCF1, CLPTM1, LETM1P2, NOP14, EGLN2, AC104534.3, KDM4E,
OR8B3, C22orf46P, KCTD15, LRRC20, MAGEA10, SRP68P1, PLIN3, RABL6, RP11-54F2.1, DNAAF5, RP11-618P17.4, MYL6B, EID2, SHOX2, LHFPL4, DYNC2I2, IRAK1, ZNF689, CDC25A, UBA2, TUBB4BP3, MTCL3, EIF4HP1, TBC1D3H, CCDC169-SOHLH2,
TPRX2, CCDC86, FLII, NUMBL, EIF2S3B, BCORL1, ASIP, UQCRFS1P1, ZNF768, BYSL, TYMS, PSMC5, KHSRP, R3HDM1, URGCP-MRPS24, RANGAP1, DHX30, GGTA2P, XXBAC-BPG34I8.3, DCAF15, TSR2, RPRM, TPX2, ATXN3L, DNMBP,
GATAD2A, TEDC1, GPATCH4, CDK11B, GOT2P2, PRRC2A, TGIF2-RAB5IF, PROB1, RP11-512F24.1, FUS, RRS1, RP11-353J17.3, RP11-71B7.1, NTSR1, SETD1A, CDT1, NECTIN2, FTSJ3, PABPC1, EIF3K, PSMC4, MAGEA3, ACTN4, HNRNPA1P42, INA
